Compound: RECOMBINANT 70-KD HEAT-SHOCK PROTEIN
Species: Homo sapiens
Database: DGIdb

Targets (10):
- AIFM1 (apoptosis inducing factor mitochondria associated 1): NCI
- APEX1 (apurinic/apyrimidinic endodeoxyribonuclease 1): NCI
- DCN (decorin): NCI
- DNAJB1 (DnaJ heat shock protein family (Hsp40) member B1): NCI
- HSF1 (heat shock transcription factor 1): NCI
- MICA (MHC class I polypeptide-related sequence A): NCI
- NOS1 (nitric oxide synthase 1): NCI
- NQO1 (NAD(P)H quinone dehydrogenase 1): NCI
- TLR4 (toll like receptor 4): NCI
- WT1 (WT1 transcription factor): NCI
